Frankia alni: curated Gene Ontology annotations
Source: UniProt-GOA
Evidence codes: ISS sequence or structural similarity

cytoplasm (cellular component, GO:0005737)
- glnII (Glutamine synthetase): located in, ISS
- glnA (Glutamine synthetase): located in, ISS

glutamine synthetase activity (molecular function, GO:0004356)
- glnII: enables, ISS
- glnA: enables, ISS
